Organism: Sus scrofa
Source: Gene Ontology annotations
Aspect: molecular function
Evidence codes: IBA biological aspect of ancestor; IEA electronic annotation

Genes annotated directly (4):
- CLP1 (cleavage factor polyribonucleotide kinase subunit 1): enables, IEA
- N4BP2 (NEDD4 binding protein 2): enables, IEA
- NOL9 (nucleolar protein 9): enables, IEA
- PNKP (polynucleotide kinase 3'-phosphatase): enables, IEA; IBA

GO term: ATP-dependent polydeoxyribonucleotide 5'-hydroxyl-kinase activity
Catalysis of the reaction: ATP + 5'-dephospho-DNA = ADP + 5'-phospho-DNA.
Identifier: GO:0046404
Synonyms: ATP-dependent DNA kinase activity
Parent terms: is a ATP-dependent polynucleotide 5'-hydroxyl-kinase activity
